# muscle cell of abdominal 5 dorsal oblique muscle 2

Organism: Drosophila melanogaster
Source: FlyBase phenotype annotations (phenotypic class, or the anatomical structure affected)

Any muscle cell (FBbt:00005074) that is part of some abdominal 5 dorsal oblique muscle 2 (FBbt:00058640).

Genes whose perturbation gives this phenotype (2):
- Dr (Drop): Dr<Δ68> PMID:9486795
- numb (numb): numb<15> PMID:16139215; numb<unspecified> PMID:9739121

Identifier: FBbt:00000830
Synonyms: A5 DO2 cell
Parent terms: is a muscle cell of A1-7 dorsal oblique muscle 2; is a abdominal 5 dorsal oblique muscle cell; part of abdominal 5 dorsal oblique muscle 2
